beta-Alanine metabolism
Saccharomyces cerevisiae, YeastEnrichr library KEGG 2019

Set type: genes taking part in a curated pathway

Genes (14):
- SPE3 (spermidine synthase)
- ALD2 (aldehyde dehydrogenase (NAD(+)) ALD2)
- PAN6 (pantoate--beta-alanine ligase PAN6)
- FMS1 (polyamine oxidase)
- ALD6 (aldehyde dehydrogenase (NADP(+)) ALD6)
- HFD1 (hexadecenal dehydrogenase)
- UGA1 (4-aminobutyrate transaminase)
- ALD3 (aldehyde dehydrogenase (NAD(+)) ALD3)
- EHD3 (mitochondrial 37S ribosomal protein mS47 EHD3)
- SPE4 (spermine synthase)
- GAD1 (glutamate decarboxylase GAD1)
- ALD4 (aldehyde dehydrogenase (NADP(+)) ALD4)
- FOX2 (bifunctional hydroxyacyl-CoA dehydrogenase/enoyl-CoA hydratase FOX2)
- ALD5 (aldehyde dehydrogenase (NAD(P)(+)) ALD5)
